microRNA set: PPARD
Species: Homo sapiens
Database: miEAA, NPInter mature

microRNAs (30):
- hsa-miR-106a-3p
- hsa-miR-106b-3p
- hsa-miR-1205
- hsa-miR-1229-3p
- hsa-miR-146b-3p
- hsa-miR-148a-3p
- hsa-miR-148b-3p
- hsa-miR-149-3p
- hsa-miR-152-3p
- hsa-miR-17-3p
- hsa-miR-205-3p
- hsa-miR-20a-3p
- hsa-miR-20b-3p
- hsa-miR-2114-3p
- hsa-miR-30a-3p
- hsa-miR-30d-3p
- hsa-miR-30e-3p
- hsa-miR-3185
- hsa-miR-331-3p
- hsa-miR-342-3p
- hsa-miR-487b-3p
- hsa-miR-508-3p
- hsa-miR-519d-3p
- hsa-miR-520f-3p
- hsa-miR-526b-3p
- hsa-miR-548l
- hsa-miR-596
- hsa-miR-766-3p
- hsa-miR-93-3p
- hsa-miR-942-5p
